Organism: Caenorhabditis elegans
Source: Alliance of Genome Resources disease annotations
Evidence codes: IEA electronic annotation

Associated genes (1):
- kars-1 (Lysine--tRNA ligase): implicated via orthology, IEA based on KARS1 (Hsa), KRS1 (Sce)

Disease: Charcot-Marie-Tooth disease recessive intermediate B
A Charcot-Marie-Tooth disease intermediate type that has material basis in compound heterozygous mutation in the KARS gene on chromosome 16q23.
Identifier: DOID:0110204
Synonyms: autosomal recessive intermediate Charcot-Marie-Tooth disease type B; Charcot-Marie-Tooth neuropathy recessive intermediate B; CMTRIB; RI-CMTB
Parent terms: is a Charcot-Marie-Tooth disease intermediate type; is a autosomal recessive disease
